ZNF587B (zinc finger protein 587B)
Homo sapiens, ChEA3 tissue library, pancreas

Content: genes co-expressed with the factor in samples of this tissue

Co-expressed genes (300):
SMG1P1 ATP6V0A2 PARGP1 NOL9 ZBTB37 ALMS1 BTBD18 ZNF460 SENP5 MDM4 CPLANE1 ZNF644 RP11-393I2.2 ZNF225 ZRANB3 AGO3 ZNF586 SMG1 ZNF8 SMG1P3 ZNF442 ZNF75BP ZNF264 POU2F1 NCBP3
ZC3H14 MTRNR2L10 MTRNR2L1 MTRNR2L6 ZNF451 MPHOSPH9 AC069063.2 ZNF655 LRCH3 EEF1B2P7 TULP4 EFCAB5 REV3L ZNF700 ZNF850 RP11-1023L17.1 BIRC6 ZNF417 ZNF407 INO80D ASH1L MTRNR2L8 DCAF16 CEP97 PMS2CL
ZNF557 MTRNR2L11 RP11-568G11.4 PLCD4 ESR2 SHPRH TAS2R15P KCNJ13 MTPAP AAK1 ZNF782 FAM241A LINC01347 MPV17L HSPD1P11 PSMD8P1 ZNF774 LCOR MGA NPIPB4 TPM3P9 CTD-2339M3.1 AFG2A RPP14 WDR73
RP11-351O1.4 ZNF101 ORC4 ZNF551 PABPC1P11 CHD2 ZNG1F SLC60A2 PCDHGA8 RP11-274B21.1 ULK4 RBM28 ZNF552 HSPBAP1 GPATCH2L ZNF382 TTN RP11-288K12.1 TAC4 ZNF347 MAPK6P3 ATP9B ZNF528 MEGF11 YTHDC2
SNX18P3 CTD-2560C21.1 CNKSR3 INPP5B DDX18P1 XPNPEP3 ATR MTRNR2L12 AC073333.1 NPIPB6 OMG ZNF483 BRCC3P1 ERCC6L2 LHFPL5 KMT2C ZNF544 IRGQ RP11-312B8.2 GSG1 PCM1 ZNF292 RP11-201O14.1 BLOC1S6 S100PBP
MORC4 PMM2 ZNF101P2 ELF2 ZNF440 CEP83 RPL36AP48 USF3 HSPA8P19 NHLRC2 SUMO2P8 ATXN7 ZNF529 TIGD1 PUS7L NPY6RP ZNF621 RP11-383J24.2 RNF32 PBOV1 GAPDHP49 AC009060.1 XRN1 SUMO2P14 ZNF765
BRD7P4 CTB-118P15.3 ZNF121 RALGAPA1P1 TIMM23B SOX5 ZNF814 CXCR6 RP11-101O6.2 FKBP1AP2 CEP192 USP24 RPL7P49 TAS2R63P SFT2D2 PRSS48 RP11-226E21.4 RP11-392O18.2 ZNF490 PHF3 ZNF124 PRR14L CALM2P2 BMS1P1 ZNF555
RP11-75A9.3 SLC10A5 RP11-247I13.6 TRIM33 AC024560.3 AP004290.1 INTS8 NPM1P30 RP11-697H9.5 ZNF808 KMT2A ZNF791 ZGRF1 ZNF587 BMS1P2 SMG1P4 ZNF525 RP11-322D14.1 TET2 RP1L1 RP11-332O19.2 CTC-421K24.1 TYW5 LRIG2 AC017081.1
AC017081.3 CTD-2010I16.1 JMJD1C RLIMP1 USP37 ZCCHC8 RP11-12A20.11 RP11-317B17.4 ASB15 POU6F2 HELZ SETD2 ZNF829 ZNF841 CDK13 RP11-317F20.2 MFSD1P1 RP11-713H12.2 LHX4 RP11-497H16.7 ZFYVE26 CCDC150 BCLAF3 VPS13B RGPD8
ZNF788P RP11-573M3.3 ARID2 RMP64 ZNF280D MASP2 CYB5D1 TMEM45A RBM39 ZSCAN25 TNRC6B H4C16 EFCAB6 MTND6P5 RP11-1113L8.6 RP11-645C24.4 RP3-425C14.7 NAA25 RP11-271K11.5 RPS12P27 RPS3P2 IFNNP RPL17P17 TAS2R30 UBN2
RP11-449H3.3 SLC24A1 RP3-521E19.3 AP000662.9 C3orf49 USP8 TPMTP2 LCLAT1 GNRHR2 CRIPTOP6 LRRC37B SSX7 ZNF141 AC004893.10 PDE6A ZNF154 POU5F2 KANSL1L RPL7P57 AMD1P4 RP11-529H22.1 ALOX12P1 AMMECR1LP1 HTR3B PCDHA9
NAIP DNAH14 AL023875.1 RICTOR AC079753.4 RP11-526K21.2 EVI5 GTF2IP7 RP11-448K10.1 ZNF543 ZNF283 DNAJB7 DDX18P5 DSCAM ZNF571 RP11-340C20.3 SMG1P5 FABP5P5 KLHL11 RP11-216M21.1 PCNX4 AC004824.1 AC004824.2 RP11-82O19.2 MBD5
